Organism: Mus musculus
Source: Alliance of Genome Resources curated wild-type expression
Aspect: anatomical structure

Genes expressed here (6):
- Gli2 (GLI-Kruppel family member GLI2): (TS24, RNA in situ) PMID:31226309
- Gli3 (GLI-Kruppel family member GLI3): (TS24, RNA in situ) PMID:31226309
- Sfrp5 (secreted frizzled-related sequence protein 5): (TS24, RNA in situ) PMID:31226309
- Shh (sonic hedgehog signaling molecule): (TS24, RNA in situ) PMID:19087265
- Smo (smoothened, frizzled class receptor): (TS24, RNA in situ) PMID:31226309
- Wnt6 (WNT family member 6): (TS24, RNA in situ) PMID:31226309

Further genes annotated to more specific terms (30):
- Fgf6 (fibroblast growth factor 6)
- Fgfr1 (fibroblast growth factor receptor 1)
- Shox2 (SHOX homeobox 2)
- Wnt11 (WNT family member 11)
- Fgf3 (fibroblast growth factor 3)
- Spry2 (sprouty RTK signaling antagonist 2)
- Notch1 (notch 1)
- Vangl2 (VANGL planar cell polarity 2)
- Meox2 (mesenchyme homeobox 2)
- Etv5 (ets variant 5)
- Fgf10 (fibroblast growth factor 10)
- Pax9 (paired box 9)
- Ror2 (receptor tyrosine kinase-like orphan receptor 2)
- Spry1 (sprouty RTK signaling antagonist 1)
- Pitx2 (paired-like homeodomain transcription factor 2)
- Fgf18 (fibroblast growth factor 18)
- Barx1 (BarH-like homeobox 1)
- Fgf2 (fibroblast growth factor 2)
- Bmp4 (bone morphogenetic protein 4)
- Fgfr2 (fibroblast growth factor receptor 2)
- Fgf9 (fibroblast growth factor 9)
- Gli1 (GLI-Kruppel family member GLI1)
- Ptch1 (patched 1)
- Fgf16 (fibroblast growth factor 16)
- Wnt5a (WNT family member 5A)
- Fgfr4 (fibroblast growth factor receptor 4)
- Celsr1 (cadherin, EGF LAG seven-pass G-type receptor 1)
- Spry4 (sprouty RTK signaling antagonist 4)
- Mapk8 (mitogen-activated protein kinase 8)
- Fgf8 (fibroblast growth factor 8)

Structure: hard palate palatal rugae
Identifier: EMAPA:35638
Parent terms: part of hard palate
Child terms with annotated genes: hard palate palatal rugae epithelium (17); hard palate palatal rugae mesenchyme (19)
